Organism: Mus musculus
Source: Gene Ontology annotations
Aspect: biological process
Evidence codes: IBA biological aspect of ancestor; IEA electronic annotation; IGI genetic interaction; IMP mutant phenotype; ISO sequence orthology; ISS sequence or structural similarity; NAS non-traceable author statement

Genes annotated directly (22):
- Amot (angiomotin): acts upstream of or within, ISO | involved in, IBA
- Amotl1 (angiomotin-like 1): acts upstream of or within, ISO | involved in, IBA
- Amotl2 (angiomotin-like 2): involved in, IBA
- Dchs1 (dachsous cadherin related 1): involved in, IMP PMID:24056717; IEA
- Dchs2 (dachsous cadherin related 2): involved in, IEA
- Fat4 (FAT atypical cadherin 4): involved in, IMP PMID:24056717; IEA
- Lats1 (large tumor suppressor): acts upstream of or within, IGI with Yap1 PMID:18369314; IGI with Sav1 PMID:18369314; IGI with Stk4 PMID:18369314; ISO | involved in, IBA; IEA; ISO
- Lats2 (large tumor suppressor 2): acts upstream of or within, IGI with Yap1 (occurs in keratinocyte) PMID:18369314; IGI with Sav1 (occurs in keratinocyte) PMID:18369314; IGI with Stk4 (occurs in keratinocyte) PMID:18369314; ISO | involved in, IBA; IEA; ISO
- Mob1a (MOB kinase activator 1A): acts upstream of or within, ISO | involved in, IBA; IEA; ISO
- Mob1b (MOB kinase activator 1B): acts upstream of or within, ISO | involved in, IBA; ISO
- Nf2 (neurofibromin 2): involved in, IEA; ISO
- Sav1 (salvador family WW domain containing 1): acts upstream of or within, IGI with Yap1 (occurs in keratinocyte) PMID:18369314; IGI with Lats1 (occurs in keratinocyte) PMID:18369314; IGI with Lats2 (occurs in keratinocyte) PMID:18369314; IGI with Stk4 (occurs in keratinocyte) PMID:18369314; 3 more | involved in, IMP PMID:20080689; IEA; IBA; ISO
- Stk3 (serine/threonine kinase 3): acts upstream of or within, ISO | involved in, IMP PMID:20080689; ISS; IBA; IEA; 1 more
- Stk4 (serine/threonine kinase 4): acts upstream of or within, IGI with Yap1 (occurs in keratinocyte) PMID:18369314; IGI with Lats1 (occurs in keratinocyte) PMID:18369314; IGI with Lats2 (occurs in keratinocyte) PMID:18369314; IGI with Sav1 (occurs in keratinocyte) PMID:18369314; 2 more | involved in, IMP PMID:20080689; IBA; IEA; ISO
- Tead1 (TEA domain family member 1): acts upstream of or within, IGI with Lats2 PMID:19004856 | involved in, NAS PMID:21808241; IEA; IBA; ISO
- Tead2 (TEA domain family member 2): involved in, IEA; IBA; ISO
- Tead3 (TEA domain family member 3): involved in, IEA; IBA; ISO
- Tead4 (TEA domain family member 4): involved in, IEA; IBA; ISO
- Wwc1 (WW, C2 and coiled-coil domain containing 1): acts upstream of or within, ISO | involved in, IEA; ISO
- Wwc2 (WW, C2 and coiled-coil domain containing 2): acts upstream of or within, ISO | involved in, IEA; ISO
- Wwtr1 (WW domain containing transcription regulator 1): involved in, IBA; IEA; ISO
- Yap1 (yes-associated protein 1): acts upstream of or within, IGI with Lats1 (occurs in keratinocyte) PMID:18369314; IGI with Lats2 (occurs in keratinocyte) PMID:18369314; IGI with Sav1 (occurs in keratinocyte) PMID:18369314; IGI with Stk4 (occurs in keratinocyte) PMID:18369314; 1 more | involved in, NAS PMID:21808241; IBA; IEA; ISO

Genes annotated directly: acts upstream of or within, ISO (6):
Aars1, Gpr87, Map4k4, Sirt1, Slmap, Ywhae

Complexes and other annotated entities (1):
- YAP1-TEAD1 transcription factor complex: involved in, NAS PMID:21808241

GO term: hippo signaling
An intracellular signaling cascade that starts with the activation of hippo (STK4/MST1 and STK3/MST2 in mammals and hpo kinase in Drosophila). Hippo then phosphorylates LATS1/2, which in turn phosphoylates the transcriptional co-activator YAP1 (yki in Drosophila), leading to its cytosolic retention and/or degradation.
Identifier: GO:0035329
Synonyms: hippo signal transduction; hippo signaling pathway
Parent terms: is a intracellular signal transduction
